# cicatricial

Organism: Homo sapiens
Source: Harmonizome dataset GeneRIF Biological Term Annotations
Set type: biological term
Association: gene-biological term associations from literature-supported statements describing functions of genes
Measurement: association by literature curation

Genes (10):
BAX, BCL2, IFNG, IL1A, IL1B, IL1RN, IL4, IL5, SERPINH1, TGFB1
